Organism: Homo sapiens
Source: Harmonizome dataset Sanger Dependency Map Cancer Cell Line Proteomics
Set type: cell line
Association: gene-cell line associations by differential expression of genes across cell lines
Measurement: protein expression by mass spectrometry

Higher abundance (99):
ABCF2 ACBD3 ADGRE2 AGK AK6 ALK APC2 ATP2C1 BTF3 C1orf35 CA2 CACNA2D1 CASP4 CCDC73 CCNB1 CEP170 CFAP20 CFAP47 EFHD2 EIF2D ENO3 FABP5 GALM GEMIN5 GUK1
GYG1 HPYR1 HSP90AA1 HSPG2 IFNGR1 IL1RAP IMPDH1 IMPDH2 JUNB KAT8 KIF20A KIR2DS3 LAP3 LINC01254 LOC105371474 LSM8 MAPKAPK2 MEX3C MORC4 MVB12A NAA10 NAMPT NECAB2 NME4 NMRAL1
NOA1 NTPCR NUP50 PDCD2L PGK1 PGK2 PI4K2A PLS3 POLE4 POLR2C POLR2I PPA1 PRCC PRRC2C PTPRF RAB11FIP1 RABIF RANGAP1 RNF181 RNF213 RPL12 RPS3P1 RRM2 SCAF1 SERPINA1
SERPINB1 SLC19A1 SMTN STAMBPL1 STAT1 STRIP1 STUB1 TCERG1 TIMP1 TK1 TLE3 TMSB10 TNFRSF8 TPT1 TRIP10 TTC1 TXN TXNDC17 TYMP UAP1 UBE2L3 UBE2T UCK2 WASL

Lower abundance (98):
- ARL6IP1 (ARL6 interacting reticulophagy regulator 1)
- FAM184A (family with sequence similarity 184 member A)
- PRDX3 (peroxiredoxin 3)
- COQ9 (coenzyme Q9)
- FAM117B (family with sequence similarity 117 member B)
- ARHGAP29 (Rho GTPase activating protein 29)
- WDR48 (WD repeat domain 48)
- MRPS5 (mitochondrial ribosomal protein S5)
- MSRB2 (methionine sulfoxide reductase B2)
- BCKDHA (branched chain keto acid dehydrogenase E1 subunit alpha)
- SLC23A3 (solute carrier family 23 member 3)
- STX7 (syntaxin 7)
- PTPMT1 (protein tyrosine phosphatase mitochondrial 1)
- BRD7 (bromodomain containing 7)
- NDUFB4 (NADH:ubiquinone oxidoreductase subunit B4)
- DST (dystonin)
- IDH3G (isocitrate dehydrogenase (NAD(+)) 3 non-catalytic subunit gamma)
- SLC34A2 (solute carrier family 34 member 2)
- UCKL1 (uridine-cytidine kinase 1 like 1)
- ZNF217 (zinc finger protein 217)
- IER3IP1 (immediate early response 3 interacting protein 1)
- RABL3 (RAB, member of RAS oncogene family like 3)
- INTS3 (integrator complex subunit 3)
- MTCH2 (mitochondrial carrier 2)
- ATG9A (autophagy related 9A)
- AGTRAP (angiotensin II receptor associated protein)
- MRPL37 (mitochondrial ribosomal protein L37)
- LSS (lanosterol synthase)
- ALDH3A2 (aldehyde dehydrogenase 3 family member A2)
- CTNND1 (catenin delta 1)
- RAB1B (RAB1B, member RAS oncogene family)
- CNTRL (centriolin)
- CKAP4 (cytoskeleton associated protein 4)
- ZMYND8 (zinc finger MYND-type containing 8)
- TTF2 (transcription termination factor 2)
- ERLIN1 (ER lipid raft associated 1)
- RAI14 (retinoic acid induced 14)
- DNLZ (DNL-type zinc finger)
- STT3B (STT3 oligosaccharyltransferase complex catalytic subunit B)
- TMX3 (thioredoxin related transmembrane protein 3)
- GOLGA4 (golgin A4)
- DLG1 (discs large MAGUK scaffold protein 1)
- SURF4 (surfeit 4)
- PLSCR3 (phospholipid scramblase 3)
- SEC62 (SEC62 preprotein translocation factor)
- QSOX2 (quiescin sulfhydryl oxidase 2)
- ABHD10 (abhydrolase domain containing 10, depalmitoylase)
- SPATS2 (spermatogenesis associated serine rich 2)
- GNG12 (G protein subunit gamma 12)
- NAGK (N-acetylglucosamine kinase)
- SIM2 (SIM bHLH transcription factor 2)
- RHOT1 (ras homolog family member T1)
- NSF (N-ethylmaleimide sensitive factor, vesicle fusing ATPase)
- GPX3 (glutathione peroxidase 3)
- C8orf82 (chromosome 8 open reading frame 82)
- IQCB1 (IQ motif containing B1)
- RRN3 (RNA polymerase I transcription factor RRN3)
- TMED2 (transmembrane p24 trafficking protein 2)
- DOCK5 (dedicator of cytokinesis 5)
- EFL1 (elongation factor like GTPase 1)
- CEBPD (CCAAT enhancer binding protein delta)
- COX8A (cytochrome c oxidase subunit 8A)
- OPA1 (OPA1 mitochondrial dynamin like GTPase)
- TTC19 (tetratricopeptide repeat domain 19)
- TMEM41B (transmembrane protein 41B)
- RAPGEF2 (Rap guanine nucleotide exchange factor 2)
- CYC1 (cytochrome c1)
- HOXA10 (homeobox A10)
- PC (pyruvate carboxylase)
- UBTF (upstream binding transcription factor)
- GTF2H1 (general transcription factor IIH subunit 1)
- CLTC (clathrin heavy chain)
- SUN1 (Sad1 and UNC84 domain containing 1)
- NFATC2 (nuclear factor of activated T cells 2)
- GNAS (GNAS complex locus)
- IGF2BP3 (insulin like growth factor 2 mRNA binding protein 3)
- TMED5 (transmembrane p24 trafficking protein 5)
- GPAA1 (glycosylphosphatidylinositol anchor attachment 1)
- SLN (sarcolipin)
- PLOD1 (procollagen-lysine,2-oxoglutarate 5-dioxygenase 1)
- CAV1 (caveolin 1)
- INTS1 (integrator complex subunit 1)
- NCOA7 (nuclear receptor coactivator 7)
- RSF1 (remodeling and spacing factor 1)
- SLC30A7 (solute carrier family 30 member 7)
- MACROD1 (mono-ADP ribosylhydrolase 1)
- COG6 (component of oligomeric golgi complex 6)
- WAPL (WAPL cohesin release factor)
- SNTB2 (syntrophin beta 2)
- PIM1 (Pim-1 proto-oncogene, serine/threonine kinase)
- SFT2D3 (SFT2 domain containing 3)
- PDHA1 (pyruvate dehydrogenase E1 subunit alpha 1)
- KPNA1 (karyopherin subunit alpha 1)
- LMNB2 (lamin B2)
- APOO (apolipoprotein O)
- NDUFA12 (NADH:ubiquinone oxidoreductase subunit A12)
- BSDC1 (BSD domain containing 1)
- RAB15 (RAB15, member RAS oncogene family)

Gene list: DEL
Link: https://cellmodelpassports.sanger.ac.uk/passports/SIDM00949
